congenital disorder of glycosylation type I
Homo sapiens, GenCC gene-disease validity submissions

Identifier: MONDO:0005500

Genes (1):
- PMM2 (phosphomannomutase 2): definitive (autosomal recessive, Myriad Women's Health)
